microRNA set: Cntn4
Species: Mus musculus
Database: miEAA, miRTarBase mature

microRNAs (1):
- mmu-miR-425-5p
